Organism: Mus musculus
Source: miEAA, NPInter mature

microRNAs (4):
- mmu-miR-142a-3p
- mmu-miR-182-5p
- mmu-miR-6240
- mmu-miR-96-5p

microRNA set: Rac1
